# GOMF_MODIFICATION_DEPENDENT_PROTEIN_BINDING

Organism: Mus musculus
Source: MSigDB 2026.2.Mm, GO molecular function

modification-dependent protein binding

Members (88):
- Zfand2b (zinc finger, AN1 type domain 2B)
- Lyn (Lyn proto-oncogene, Src family tyrosine kinase)
- Brcc3 (BRCA1/BRCA2-containing complex, subunit 3)
- Sgf29 (SAGA complex associated factor 29)
- Ufd1 (ubiquitin recognition factor in ER-associated degradation 1)
- Rad18 (RAD18 E3 ubiquitin protein ligase)
- Sqstm1 (sequestosome 1)
- Yeats2 (YEATS domain containing 2)
- Tom1 (target of myb1 trafficking protein)
- Rnf168 (ring finger protein 168)
- Sharpin (SHANK-associated RH domain interacting protein)
- Ubqlnl (ubiquilin-like)
- Socs2 (suppressor of cytokine signaling 2)
- Nbn (nibrin)
- Uimc1 (ubiquitin interaction motif containing 1)
- Xrcc1 (X-ray repair complementing 1)
- Socs7 (suppressor of cytokine signaling 7)
- Plcg2 (phospholipase C, gamma 2)
- Vav1 (vav guanine nucleotide exchange factor 1)
- Parp2 (poly (ADP-ribose) polymerase family, member 2)
- Hdac6 (histone deacetylase 6)
- Zbtb1 (zinc finger and BTB domain containing 1)
- Cgas (cyclic GMP-AMP synthase)
- Aplf (aprataxin and PNKP like factor)
- Brcc3dc (BRCA1/BRCA2-containing complex, subunit 3, domain containing)
- Tab3 (TGF-beta activated kinase 1/MAP3K7 binding protein 3)
- Vcp (valosin containing protein)
- Topbp1 (topoisomerase (DNA) II binding protein 1)
- Rnf31 (ring finger protein 31)
- Agl (amylo-1,6-glucosidase, 4-alpha-glucanotransferase)
- Afg2b (AFG2 AAA ATPase homolog B)
- Tnip3 (TNFAIP3 interacting protein 3)
- Os9 (amplified in osteosarcoma)
- Ubac1 (ubiquitin associated domain containing 1)
- Dzip3 (DAZ interacting protein 3, zinc finger)
- Zranb3 (zinc finger, RAN-binding domain containing 3)
- Mllt3 (myeloid/lymphoid or mixed-lineage leukemia; translocated to, 3)
- Agap3 (ArfGAP with GTPase domain, ankyrin repeat and PH domain 3)
- Hspd1 (heat shock protein 1 (chaperonin))
- Ikbke (inhibitor of kappaB kinase epsilon)
- Mindy2 (MINDY lysine 48 deubiquitinase 2)
- Brd2 (bromodomain containing 2)
- Ptpn6 (protein tyrosine phosphatase, non-receptor type 6)
- Phf20l1 (PHD finger protein 20-like 1)
- Zranb1 (zinc finger, RAN-binding domain containing 1)
- Rad23b (RAD23 homolog B, nucleotide excision repair protein)
- L3mbtl3 (L3MBTL3 histone methyl-lysine binding protein)
- Chd1l (chromodomain helicase DNA binding protein 1-like)
- Rad23a (RAD23 homolog A, nucleotide excision repair protein)
- Zfand6 (zinc finger, AN1-type domain 6)
- Psmd4 (proteasome (prosome, macropain) 26S subunit, non-ATPase, 4)
- Ikbkg (inhibitor of kappaB kinase gamma)
- Tab2 (TGF-beta activated kinase 1/MAP3K7 binding protein 2)
- Ubqln2 (ubiquilin 2)
- Rnf169 (ring finger protein 169)
- Nploc4 (NPL4 homolog, ubiquitin recognition factor)
- Eps15 (EGFR pathway substrate 15)
- Faap20 (Fanconi anemia core complex associated protein 20)
- Abraxas1 (BRCA1 A complex subunit)
- Ascc2 (activating signal cointegrator 1 complex subunit 2)
- Ubqln1 (ubiquilin 1)
- Ep300 (E1A binding protein p300)
- Abraxas2 (BRISC complex subunit)
- Ubl7 (ubiquitin-like 7 (bone marrow stromal cell-derived))
- Wdr81 (WD repeat domain 81)
- Ubqln3 (ubiquilin 3)
- Ank3 (ankyrin 3, epithelial)
- Tnip1 (TNFAIP3 interacting protein 1)
- Ubqln4 (ubiquilin 4)
- Dnajb2 (DnaJ heat shock protein family (Hsp40) member B2)
- Ubxn1 (UBX domain protein 1)
- Otud7b (OTU domain containing 7B)
- Ywhag (tyrosine 3-monooxygenase/tryptophan 5-monooxygenase activation protein, gamma polypeptide)
- Htatsf1 (HIV TAT specific factor 1)
- Atrip (ATR interacting protein)
- Stat3 (signal transducer and activator of transcription 3)
- Optn (optineurin)
- Sprtn (SprT-like N-terminal domain)
- Tnip2 (TNFAIP3 interacting protein 2)
- Prpf8 (pre-mRNA processing factor 8)
- Bag6 (BCL2-associated athanogene 6)
- Peli2 (pellino 2)
- Macroh2a1 (macroH2A.1 histone)
- Syt1 (synaptotagmin I)
- Babam2 (BRISC and BRCA1 A complex member 2)
- Mindy1 (MINDY lysine 48 deubiquitinase 1)
- Ank2 (ankyrin 2, brain)
- Parp10 (poly (ADP-ribose) polymerase family, member 10)

Exact source: GO:0140030
